POB3
Saccharomyces cerevisiae, YeastEnrichr library PPI Hubs BioGRID 2018

Set type: interaction partners of the named gene

Genes (73):
- INO4 (Ino4p)
- SUB2 (ATP-dependent RNA helicase SUB2)
- VIP1 (inositol polyphosphate kinase VIP1)
- HHT1 (histone H3)
- RVB1 (RuvB family ATP-dependent DNA helicase pontin)
- MCM4 (MCM DNA helicase complex subunit MCM4)
- CDC73 (Cdc73p)
- POB3 (FACT complex subunit POB3)
- HHT2 (histone H3)
- POL2 (DNA polymerase epsilon catalytic subunit)
- GIS2 (mRNA-binding translational activator GIS2)
- CTR9 (Ctr9p)
- SPT5 (transcription elongation factor SPT5)
- NAP1 (histone chaperone NAP1)
- NHP6A (high-mobility group nucleosome-binding protein)
- YTA7 (chromatin segregase YTA7)
- PUF3 (mRNA-binding protein PUF3)
- PML39 (Pml39p)
- SSB2 (Hsp70 family ATPase SSB2)
- YEF3 (translation elongation factor EF-3)
- CKA1 (casein kinase 2 catalytic subunit CKA1)
- MCM2 (MCM DNA helicase complex subunit MCM2)
- DRS2 (aminophospholipid-translocating P4-type ATPase DRS2)
- HRD1 (E3 ubiquitin-protein ligase HRD1)
- CET1 (polynucleotide 5'-phosphatase)
- MCM6 (MCM DNA helicase complex subunit MCM6)
- SLD5 (DNA replication protein SLD5)
- SPT6 (chromatin-remodeling histone chaperone SPT6)
- ARC40 (Arc40p)
- CKB1 (casein kinase 2 regulatory subunit CKB1)
- BSP1 (Bsp1p)
- YNG1 (Yng1p)
- HHF1 (histone H4)
- SWI5 (DNA-binding transcription factor SWI5)
- PSH1 (ubiquitin-protein ligase PSH1)
- TOP1 (DNA topoisomerase 1)
- HTA1 (histone H2A)
- CAP1 (Cap1p)
- NAB2 (mRNA-binding protein NAB2)
- MMS22 (Mms22p)
- SPT4 (transcription elongation factor SPT4)
- PAF1 (Paf1p)
- HTA2 (histone H2A)
- CKB2 (casein kinase 2 regulatory subunit CKB2)
- CKA2 (casein kinase 2 catalytic subunit CKA2)
- CHD1 (chromatin-remodeling ATPase CHD1)
- CSE4 (centromeric DNA-binding histone H3-like protein CSE4)
- ASC1 (40S ribosomal protein RACK1 ASC1)
- SPT16 (chromatin-remodeling protein SPT16)
- PTC5 (type 2C protein phosphatase PTC5)
- HTB1 (histone H2B)
- POL1 (DNA-directed DNA polymerase alpha catalytic subunit POL1)
- TRS85 (Trs85p)
- CCR4 (CCR4-NOT core exoribonuclease subunit CCR4)
- RFA1 (replication factor A subunit protein RFA1)
- SSB1 (Hsp70 family ATPase SSB1)
- SBP1 (Sbp1p)
- NFI1 (SUMO ligase NFI1)
- RTF1 (RNA polymerase-associated protein)
- RTT106 (Rtt106p)
- CMR1 (Cmr1p)
- SWI4 (SBF complex DNA-binding subunit SWI4)
- TOP2 (DNA topoisomerase 2)
- SWH1 (oxysterol-binding protein related protein SWH1)
- SPB4 (ATP-dependent RNA helicase SPB4)
- LEO1 (Paf1-complex subunit LEO1)
- CAC2 (Cac2p)
- ENV11 (Env11p)
- DHH1 (DExD/H-box ATP-dependent RNA helicase DHH1)
- MOT1 (DNA-binding ATPase)
- HTB2 (histone H2B)
- SWI6 (transcriptional regulator SWI6)
- HHF2 (histone H4)
